Organism: Mus musculus
Source: MSigDB 2026.2.Mm, GO molecular function

Members (10):
- Exd2 (exonuclease 3'-5' domain containing 2)
- Exo1 (exonuclease 1)
- Exo5 (exonuclease 5)
- Isg20 (interferon-stimulated protein)
- Meiob (meiosis specific with OB domains)
- Mgme1 (mitochondrial genome maintenance exonuclease 1)
- Pld3 (phospholipase D family member 3)
- Pole (polymerase (DNA directed), epsilon)
- Polg (polymerase (DNA directed), gamma)
- Tatdn3 (TatD DNase domain containing 3)

Gene list: GOMF_SINGLE_STRANDED_DNA_EXODEOXYRIBONUCLEASE_ACTIVITY
single-stranded DNA exodeoxyribonuclease activity
Exact source: GO:0008297
